Organism: Danio rerio
Source: FishEnrichr library Anatomy GeneRIF
Set type: genes linked to the term through PubMed papers that mention both

Genes (11):
ndr1, mxtx2, pmaip1, mcoln1b, hspb7, map9, hspb12, mcoln1a, ndr2, nanog, slc3a2a

Set: YSL
